Organism: Canis lupus familiaris
Source: Gene Ontology annotations
Aspect: biological process
Evidence codes: IEA electronic annotation

Genes annotated directly (3):
- MRE11 (MRE11 homolog, double strand break repair nuclease): involved in, IEA
- AUNIP (aurora kinase A and ninein interacting protein): involved in, IEA
- CYREN (cell cycle regulator of NHEJ): involved in, IEA

GO term: negative regulation of double-strand break repair via nonhomologous end joining
Any process that stops, prevents or reduces the frequency, rate or extent of double-strand break repair via nonhomologous end joining.
Identifier: GO:2001033
Synonyms: negative regulation of NHEJ
Parent terms: is a negative regulation of double-strand break repair; is a regulation of double-strand break repair via nonhomologous end joining
Regulates: negatively regulates double-strand break repair via nonhomologous end joining
